hypotonic salinity response
Arabidopsis thaliana, Gene Ontology annotations

Any process that results in a change in state or activity of a cell or an organism (in terms of movement, secretion, enzyme production, gene expression, etc.) as a result of detection of, or exposure to, a decrease in the concentration of salt (particularly but not exclusively sodium and chloride ions) in the environment.

Identifier: GO:0042539
Synonyms: response to hypotonic salt stress
Parent terms: is a hypotonic response; is a response to salt stress
Aspect: biological process
Evidence codes: IDA direct assay; IMP mutant phenotype

Genes annotated directly (2):
- SOS3 (Calcium-binding EF-hand family protein): acts upstream of or within, IMP PMID:9405721
- MPK4 (MAP kinase 4): acts upstream of or within, IDA PMID:15358537
